Organism: Homo sapiens
Source: Probes & Drugs

Targets (4):
- ALDH1A1 (aldehyde dehydrogenase 1 family member A1): biochemical pActivity 4.6
- FBXO3 (F-box protein 3): biochemical pActivity 4.6
- FFP: biochemical pActivity 4.85
- SMN1 (survival of motor neuron 1, telomeric): biochemical pActivity 5.3

Compound: WAY-273492
